metaphase/anaphase transition of mitotic cell cycle
Candida albicans SC5314, Gene Ontology annotations

The cell cycle process in which a cell progresses from metaphase to anaphase during mitosis, triggered by the activation of the anaphase promoting complex by Cdc20/Sleepy homolog which results in the degradation of Securin.

Identifier: GO:0007091
Synonyms: metaphase/anaphase transition by anaphase-promoting complex-dependent proteasomal ubiquitin-dependent protein catabolic process; mitotic metaphase/anaphase transition
Parent terms: is a mitotic cell cycle phase transition; is a metaphase/anaphase transition of cell cycle
Aspect: biological process
Evidence codes: IBA biological aspect of ancestor

Genes annotated directly (3):
- CAALFM_C306810WA (anaphase promoting complex subunit 2): involved in, IBA
- CDC27 (anaphase promoting complex subunit): involved in, IBA
- APC1 (anaphase promoting complex subunit 1): involved in, IBA
